negative regulation of dopamine secretion
Caenorhabditis elegans, Gene Ontology annotations

Any process that stops, prevents, or reduces the frequency, rate or extent of the regulated release of dopamine.

Identifier: GO:0033602
Synonyms: down regulation of dopamine secretion; down-regulation of dopamine secretion; downregulation of dopamine secretion
Parent terms: is a regulation of dopamine secretion; is a negative regulation of catecholamine secretion
Regulates: negatively regulates dopamine secretion
Aspect: biological process
Evidence codes: IMP mutant phenotype

Genes annotated directly (1):
- dop-2 (Dopamine receptor 2): involved in, IMP PMID:31494966
